Organism: Homo sapiens
Source: DGIdb

Targets (17):
- GAPDH (glyceraldehyde-3-phosphate dehydrogenase): NCI
- MMP12 (matrix metallopeptidase 12): DTC
- KDM4E (lysine demethylase 4E): DTC
- GMNN (geminin DNA replication inhibitor): DTC
- HIF1A (hypoxia inducible factor 1 subunit alpha): NCI
- DDIT3 (DNA damage inducible transcript 3): NCI
- MMP2 (matrix metallopeptidase 2): DTC
- UBE2D1 (ubiquitin conjugating enzyme E2 D1): NCI
- HSPA4 (heat shock protein family A (Hsp70) member 4): NCI
- ABCB1 (ATP binding cassette subfamily B member 1): NCI
- CXCL2 (C-X-C motif chemokine ligand 2): NCI
- NEUROD1 (neuronal differentiation 1): NCI
- EDN1 (endothelin 1): NCI
- GTF2E1 (general transcription factor IIE subunit 1): TTD
- TGM2 (transglutaminase 2): NCI
- WT1 (WT1 transcription factor): NCI
- NFE2L2 (NFE2 like bZIP transcription factor 2): DTC, NCI

Compound: DEFEROXAMINE
